# biotinylation

Organism: Homo sapiens
Source: Harmonizome dataset Phosphosite Textmining Biological Term Annotations
Set type: biological term
Association: protein-biological term associations by occurrence of biological term in abstracts of publications describing phosphosite on protein
Measurement: association by text-mining

Genes (63):
CACNA1B VIM GRIN2B PTPN5 SLC38A3 MPIG6B ATF1 NTRK2 ADRB2 SCNN1G BEST1 IFNAR1 KCNQ3 TRPV5 ANXA2 KCNJ11 ATP12A NSF HSPB1 RPS6KB1 SLC6A4 GJA1 TRPV1 SLC9A3 OPRD1
CRYAB SLC6A1 NOS1 CREB1 GRIA1 SLC6A3 SLC12A1 GABBR2 TP53 ERBB2 PKD2 GRIA2 CFTR GABRB3 KCNJ2 OPRM1 ALDH1L1 PDGFRB GRM5 PTK2 MAPK1 MAPT SLC14A2 SCNN1B TRPC5
ADAM17 KCND2 MAPK3 DRD1 PAM AQP2 ARHGEF2 SRC RACK1 GRIN2C FUS CAMK2A DPYSL2
